CODAS syndrome
Rattus norvegicus, Alliance of Genome Resources disease annotations

A syndrome characterized by developmental delay, and cerebral, ocular, dental, auricular, and skeletal anomalies that has material basis in homozygous or compound heterozygous mutation in LONP1 on 19p13.3.

Identifier: DOID:0111274
Synonyms: cerebral, ocular, dental, auricular, and skeletal anomalies syndrome; cerebral, ocular, dental, auricular, and skeletal syndrome; cerebral, ocular, dental, auricular, skeletal anomalies syndrome; cerebro-oculo-dento-auriculo-skeletal syndrome; LONP1-RELATED CONDITION
Parent terms: is a autosomal recessive disease; is a syndrome; is a osteochondrodysplasia; is a Congenital Hip Dislocation; is a Growth Disorders; is a Eye Abnormalities; is a Craniofacial Abnormalities; is a Tooth Abnormalities
Evidence codes: IEA electronic annotation

Associated genes (1):
- Lonp1 (lon peptidase 1, mitochondrial): implicated via orthology, IEA based on LONP1 (Hsa), Lon (Dme)
